# HPS4

Organism: Homo sapiens
Source: miEAA, miRTarBase mature

microRNAs (30):
hsa-miR-1-3p, hsa-miR-1180-3p, hsa-miR-182-3p, hsa-miR-200c-5p, hsa-miR-218-5p, hsa-miR-26b-5p, hsa-miR-3939, hsa-miR-4724-3p, hsa-miR-4777-5p, hsa-miR-5189-3p, hsa-miR-518d-5p, hsa-miR-518e-5p, hsa-miR-518f-5p, hsa-miR-519a-5p, hsa-miR-519b-5p, hsa-miR-519c-5p, hsa-miR-520c-5p, hsa-miR-522-5p, hsa-miR-523-5p, hsa-miR-526a-5p, hsa-miR-550a-3p, hsa-miR-603, hsa-miR-6508-5p, hsa-miR-652-5p, hsa-miR-6732-3p,
hsa-miR-6760-3p, hsa-miR-6782-3p, hsa-miR-8067, hsa-miR-8485, hsa-miR-890
